Organism: Homo sapiens
Source: TargetScan Human 7.2
Method: predicted from conserved seed matches in 3' UTRs; 8mer sites are usually the strongest, then 7mer-m8 and 7mer-A1

Predicted targets whose best site is 7mer-a1 (19):
ANKRD52 AP005482.1 ARIH1 BECN1 GPR88 HNRNPC ITGB8 LURAP1L MAPK6 MTMR3 NOL4L NXF1 PER2 PIANP SEMA7A SRSF1 UBE2N ZC3H10 ZC3H11A

Predicted targets whose best site is 7mer-m8 (164):
AAK1, ABCB8, AC005003.1, ADGRL1, AL441883.1, AMER1, AMIGO1, ARHGEF39, ATPAF1, AVPR2, BCAM, BEGAIN, BSN, BYSL, C2orf72, CABP7, CALCOCO2, CAMK1D, CASP2, CBL, CBX5, CCDC6, CD180, CDC42SE1, CDCA7L,
CDH19, CEP57, CFAP263, CFAP73, CNTFR, CNTN4, CPNE2, CREB1, CRIM1, CSNK1G1, CYP26B1, CYTH2, DAP, DCAF10, DCC, DCUN1D5, DDTL, DERL2, DGCR6L, DNAJA4, DNMT3A, DOK7, DRAM1, E2F6, EFNB3,
ENPEP, ERO1A, ETF1, EYA3, FMNL3, GAPVD1, GBX1, GDPD5, GLG1, GNG12, GON4L, GPX3, GSK3B, HNRNPK, HTRA2, IFFO2, IGF2BP1, IQSEC2, KCND3, KCNH1, KDM5C, KIAA1614, KLHL18, KPNA4, LCMT2,
LDLRAD2, LRRC14, LUZP1, LYPD3, MAP3K3, MDGA1, MMS19, MRPS35, MSL2, MTSS1, N4BP1, NANOS1, NAT10, NLGN2, NNAT, NOL7, NRAS, NUDT16L1, ONECUT1, OPHN1, OSBPL10, OTOF, OTUB1, PAFAH1B2, PDZD4,
PEX6, PFKM, PIGV, PITPNM3, PLPPR5, PLXND1, POU6F2, PPIE, PRCC, PRR15L, PSMF1, PTPRF, PWWP3A, RARG, RBM23, RCVRN, RER1, RGS16, RIMS3, RNF24, RPL28, SBNO1, SF3A1, SFXN2, SHANK2,
SLC16A7, SLC25A12, SLC29A1, SLC31A1, SLC68A1, SLC7A14, SMARCC2, SMURF2, SPINDOC, SPRY3, ST20-AS1, STK24, STK4, STRN, SYT11, SZRD1, TAGAP, TEAD3, TEF, TEX261, TFIP11, TLN2, TMED7, TMEM200B, TPRG1,
TRIM26, TRNP1, TTC39A, TXNL1, UBE2T, URGCP, VAMP2, VPS37A, WSB2, YIPF3, YWHAZ, ZFHX3, ZFYVE26, ZKSCAN8

Predicted targets whose best site is 8mer (57):
AC005726.1 ACHE ALG9 AS3MT ATXN1 CCNL2 CDKN2AIP CFAP97 CHL1 CPEB3 DKK3 DSEL EN2 ENY2 EOMES FAM217B FOXJ3 FOXN3 FOXO3 G3BP1 GABRA3 GARRE1 GLP2R GPM6A HOXB3
HS2ST1 KCNJ6 KCNN3 KLHL36 LMAN2L MARCHF9 MOSMO MTCP1 NCBP3 NFE2L2 NSD3 PLXDC2 PPP6C PSAP PTPN4 RAP1B RBBP5 RELA RHO RNF150 RPRD1A SLC37A4 SLC44A5 SMUG1 SRGAP1
SSRP1 TMEM260 TNS3 TRIM44 VAT1L VPS33A WIPF2

microRNA family: miR-28-5p/708-5p
